Organism: Homo sapiens
Source: Harmonizome dataset HuGE Navigator Gene-Phenotype Associations
Set type: phenotype
Association: gene-phenotype associations by automated GWAS curation
Measurement: genetic association by text-mining

Genes (10):
- CNR1 (cannabinoid receptor 1)
- COMT (catechol-O-methyltransferase)
- CRHR1 (corticotropin releasing hormone receptor 1)
- GABRA3 (gamma-aminobutyric acid type A receptor subunit alpha3)
- HTR2A (5-hydroxytryptamine receptor 2A)
- HTR2C (5-hydroxytryptamine receptor 2C)
- MCHR2 (melanin concentrating hormone receptor 2)
- MTHFR (methylenetetrahydrofolate reductase)
- NR3C1 (nuclear receptor subfamily 3 group C member 1)
- TCF4 (transcription factor 4)

Gene list: Affective Disorders, Psychotic
